microRNA set: NONHSAG052170
Species: Homo sapiens
Database: miEAA, NPInter mature

microRNAs (6):
hsa-miR-134-5p, hsa-miR-217-5p, hsa-miR-224-5p, hsa-miR-3118, hsa-miR-369-3p, hsa-miR-490-3p
